# QRSL1-related combined oxidative phosphorylation defect ORPHA:570491

Organism: Homo sapiens
Source: Enrichr library Orphanet Augmented 2021
Set type: genes associated with a disease
Resource: http://www.orphadata.org/

Genes (101):
NOL11 SSBP1 TIMM21 GTPBP8 RPF2 UTP6 TMEM209 EIF3M BLOC1S5 RNGTT DDX18 MTIF2 UTP15 RPAP3 PDCD2 MCPH1 TEX10 NIFK NSL1 ABCB7 TMA16 RPP30 RSL1D1 SHQ1 NUP35
CPSF2 ZBTB24 DPH6 WDR89 POLR1B TEFM SUPV3L1 MAK16 DPH5 NUP43 PNPT1 MTO1 NUP37 RPF1 BRIX1 NUP107 MRPL3 LIAS WDR43 LIPT1 PMPCB MRPS31 QTRT2 HBS1L GLMN
MRPS18C CDC40 DBR1 RRP15 FDXACB1 FSAF1 NOC3L SMU1 MTPAP LLPH CNOT10 NAA15 COG2 TGS1 ARL14EP PPHLN1 ADSL RIOK2 ELP4 GTPBP10 MRPS22 QRSL1 ANAPC10 ZCCHC10 CNOT7
NDUFAF4 RIOK1 ZCCHC4 RTN4IP1 PNO1 LSM8 MTREX SRFBP1 PRPF40A NOP58 HAT1 NGLY1 GTF3C3 PTCD3 TFAM WDR36 RBM34 ICE2 NUP88 TFB1M WDR12 VRK1 ABCE1 MTRF1 DDX20
CCDC59
